spindle matrix
Xenopus tropicalis, Gene Ontology annotations

A proteinaceous, nuclear-derived structure that embeds the microtubule spindle apparatus from pole to pole in a microtubule-independent manner during mitosis.

Identifier: GO:1990047
Parent terms: is a cellular anatomical structure; part of cytoskeleton
Aspect: cellular component
Evidence codes: IBA biological aspect of ancestor

Genes annotated directly (1):
- znf207 (zinc finger protein 207): is active in, IBA
